Hyperlysinemia ORPHA:2203
Homo sapiens, Enrichr library Orphanet Augmented 2021

Set type: genes associated with a disease
Resource: http://www.orphadata.org/

Genes (101):
PRKG1, KIRREL1, MARK1, SH3D19, MOCS1, FARP1, AKAP12, TMEM98, WNK3, PCDHB15, ANK2, MICU3, SMARCA1, CACHD1, YAP1, SFRP1, MMP16, DIP2C, KCNT2, PLS3, TCAF1, ZNF423, FERMT2, SLC16A2, CALD1,
PTPRD, SMO, PTN, ROBO1, IL17RD, FIGN, MCC, TRO, CSRNP3, CACNA2D1, CNN3, ALDH7A1, MAP1B, GJA1, TEAD1, FSTL1, CSRP2, DOCK1, FRAS1, ZNF462, CDO1, CGNL1, PTPRG, APBB2, NECTIN3,
DZIP1, KDR, DPYSL3, GPC6, FAT4, MPDZ, WASF3, PARD3B, SGCB, TENM3, AADAT, TRPC1, ITSN1, PCDHB5, LRCH2, NCKAP1, CDH2, PRKD1, PCDHGB7, CADPS2, ENAH, LIFR, RBFOX2, ADGRL2, TRIM2,
MYH10, RASSF8, SALL1, LRP6, TJP1, AASS, GLI3, ZFHX4, TRPC4, NLGN1, MAGI1, ZFYVE9, SLIT2, ADGRA3, FBXL7, ETV1, PCDH18, NAV2, ARHGAP42, TSPAN6, PREX2, FAM171A1, TMEM47, TUB, LRIG3,
DYNC2H1
